Organism: Rattus norvegicus
Source: Rat Genome Database disease ontology annotations
Evidence codes: ISO sequence orthology

Genes annotated directly (1):
- Krt12 (keratin 12): ISO from CTD

Disease: Meesmann corneal dystrophy
An epithelial and subepithelial dystrophy that is characterized by the formation of tiny round cysts in the corneal epithelium.
Identifier: DOID:0060451
Synonyms: juvenile epithelial corneal dystrophy of Meesmann; Juvenile Hereditary Epithelial Dystrophy; MECD; Meesman's corneal dystrophy; Meesmann corneal dystrophies; Meesmann corneal epithelial dystrophy
Parent terms: is a epithelial and subepithelial dystrophy
Child terms with annotated genes: Meesmann corneal dystrophy 1 (1)
